Organism: Mus musculus
Source: miEAA, miRTarBase mature

microRNAs (4):
- mmu-miR-3059-5p
- mmu-miR-3073a-5p
- mmu-miR-143-3p
- mmu-miR-470-5p

microRNA set: Acnat1
